Organism: Homo sapiens
Source: Harmonizome dataset GAD Gene-Disease Associations
Set type: disease
Association: gene-disease associations curated from genetic association studies
Measurement: genetic association by data aggregation from genome-wide association and other genetic association studies

Genes (46):
CD28 DIO2 MC4R MTHFR ADCY5 UCP2 KIF11 LPL INS GCK HMGCR NEUROD1 CAPN10 HNF1B HLA-DQA1 G6PC2 SEL1L HNF4A GSTM1 SLC22A2 TNF IL4 MT-TL1 GSTT1 HSD11B1
HNF1A APOB GCKR KCNJ11 APOE PPARG ENPP1 ACE NQO1 MTNR1B AGMO SLC30A8 FABP4 HLA-DRB1 VDR PIK3C2G LIPC CTLA4 IL12B ACADS TCF7L2

Set: diabetes mellitus type ii; diabetes mellitus, type 2
disease cluster belonging to disease group metabolic (Genetic Association Database)
